Phenotype: short umbilical cord
Species: Mus musculus
Database: Mouse Genome Informatics, Mammalian Phenotype annotations of single-gene genotypes
Description: decreased average umbilical cord length compared to normal
Identifier: MP:0012304
Synonyms: decreased umbilical cord length; reduced umbilical cord length
Parent terms: is a abnormal umbilical cord morphology

Genes whose perturbation gives this phenotype (1):
- Vangl2 (VANGL planar cell polarity 2): Vangl2<Lp>/Vangl2<Lp> PMID:14039372
